Organism: Homo sapiens
Source: TFLink, small- and large-scale evidence (part 2 of 4)

Targets, continued:
SRSF4, TMEM160, SESN3, SIN3B, ALKBH7, KCTD13, SMIM10L2B, GSTM2, TNFRSF10C, DDX10, FZD5, GAR1, YBX2, MYCN, CYP4V2, CEACAM19, SARS2, TBCB, COQ6, CERK, HAUS2, INIP, NALF1, PHPT1, HDHD5,
RPL27, ZNF792, KIF13A, SAMD4B, SENP1, ITK, RNASET2, NSD2, EOMES, DHPS, ZNF318, CTSA, FOXP1, LRRC45, ZNF578, APEX1, DMRTB1, RPS11, TMEM69, ZNF101, HELZ, CLDN12, IFTAP, ORC5, MRM3,
ZNF746, SBNO2, MAP3K6, TRAPPC1, CFAP20, TBC1D8, PELI1, ULK4, TMEM68, VILL, IFI27L1, NUP85, ARSK, CAPS, MICALL2, DCT, RGS16, SHANK1, NHSL3, AMOTL2, RASSF4, MIER2, ARHGEF40, IMPACT, PTK6,
MRGBP, RFC2, B3GALNT2, DDX19B, DFFA, H2BC15, CPNE1, CMPK2, ATG16L2, NR3C1, GANAB, DDX41, CCDC148, CASKIN2, ATF6B, MKNK2, FHIP2A, ATF7-NPFF, RAB5B, RADIL, TMEM135, FUNDC1, DPH3, NPRL2, INPPL1,
FBXO32, NAA16, VSIG10, DCAF6, ZNF420, SPIDR, ZC3H6, PCNA, FAM13A, FBXO22, LRRC3, INVS, F2RL3, HAGH, MED26, ARHGEF10, CAAP1, POLR1A, GTPBP8, FOXA3, ABCA5, PADI2, PEDS1, LMBR1, SLC38A7,
DDX53, TRAF7, TTC17, SUMO3, NOD1, KEAP1, NUDT18, SPIRE2, EFCAB10, SRSF7, TBCD, DDX31, ZNF784, HABP4, CELF5, CRIP2, ETV3, ZBBX, PGLYRP2, SNRNP200, SHISA3, HDHD3, TTC23, SUDS3, PEX16,
PAXX, PRR16, PCSK4, IFT172, SLC25A11, MTBP, COX17, TRAJ7, SIX5, FBN3, ZNF611, ZNF669, FAM234B, ZNF227, CPSF7, TTC14, ACVR2A, ZNF346, ZNF155, MARCHF3, PITPNM1, HNF4G, ERCC8, RABL3, MYBL1,
LSM11, CNTD1, PSAP, RFESD, NR1D2, POLD4, TBX3, ENTPD7, TRIB3, RPL7L1, OSBPL5, TYRO3, UNC93B1, TBXAS1, SRRT, TPM3, ZNF593, CNNM3, SON, SPO11, SLC25A13, INSR, MCM10, PI4KA, RCN2,
NSUN5, USP14, NXPH3, KCTD5, ARRB2, SVBP, PELO, TEDC2, SLC27A3, RRM1, SCAF1, CDC14A, MRPL24, ARV1, CPSF3, FANCB, DVL3, MR1, MINAR1, RBAK, GBX2, GOLGA8A, CCT4, SLC17A5, NCKAP5,
BLOC1S1, KLK1, DUSP19, PSMD1, GAS7, ZNF788P, GUSB, SDHAF4, BCL2L1, GPATCH8, TIMM50, ABL1, STARD9, HSCB, NMNAT1, NMB, RPL35A, SREBF2, CMPK1, HS3ST3B1, SLC6A9, FAM24B, C19orf48P, PKIG, TMEM53,
RNPC3, PDCL3, MROH6, INKA2, TIMP1, PARD6A, YLPM1, RTL6, TMEM38A, VPS52, TSPAN10, PRAMEF20, RAPGEF6, TNIK, SLC30A6, POP7, AMPD3, PSMB1, GNA15, MEF2B, MEST, THAP9, MPP3, WHR1, SLC2A9,
SEPTIN8, PVALB, LTBP1, DCPH1, RFTN2, RND3, NANP, PON2, ZNF585A, ATP8B2, SMPD3, PSTK, UBA6, COA7, UCK1, SUV39H2, HOMEZ, GPR19, GTSF1L, SP9, ZNF160, ZNF546, QRICH1, ZNF557, HEATR5A,
GPAT3, BBIP1, SCD, HSD11B1L, NHLRC1, HIF1A, CAMLG, STX16, FXYD1, PAGR1, SLC38A1, ACTL7A, C12orf43, ENPP2, MRTO4, GALC, RBM3, ZNF75A, UPF3B, VAMP7, HSD17B11, SPATA7, SMC3, TSKU, WDR37,
CDC42BPA, PPP1R1C, KRIT1, VRK2, CMSS1, TRIM51, SHISAL1, DNAJC8, CABP1, CHMP5, SLC22A15, SPA17, CCDC87, RBM8A, FZD4, ZSCAN2, PCK2, IFFO2, CES4A, PIK3C2B, STARD10, SMCHD1, IBTK, PLCL1, ABCG2,
PIR, LRRC20, CYP20A1, TFB2M, C2, RPS27L, IFT20, EPHB1, BOD1, GPC3, CDC42EP5, RPS17, TMUB1, RAB5C, ROPN1L, CFL1, SMIM10L1, ENTPD6, CAB39, PAQR8, FGGY, UCP2, ARL6IP6, AKR1A1, RAB18,
ZNF600, SLC68A1, NAB2, PRRC2C, PSMB10, MED28, CUEDC2, DYRK1B, RANGRF, CCDC83, SLC12A5, ZFYVE16, KRT32, COQ10B, TMEM150C, NOP2, RAB32, GABARAPL2, KIAA1328, PLGRKT, CHMP1B, TFDP2, NSA2, FUS, USH1C,
PIGB, EIF2B1, UBE2T, POC1A, WDR89, PTPRH, ENDOG, EZH2, RPL18, SF1, NUCB2, USP43, SETDB2, RNASEH2B, NCSTN, TGFB1, RPL36AL, EDF1, TANC1, SCRIB, CRADD, PIK3R6, SNX17, FZD3, SAAL1,
SKIC2, IQGAP1, NHSL1, LSM5, ELAC1, CUL7, TASOR, PJA2, NTSR1, ME1, TLL2, PHLPP1, MMADHC, GPATCH3, SKP1, NOL7, ZFP69, DDX39B, STKLD1, ARID3A, SEC14L2, COQ2, CAPN10, MCMBP, AGTPBP1,
EGR3, EOGT, DOK4, ARTN, FYTTD1, TRIT1, SPARCL1, POLN, SPSB2, HK1, APC2, ARHGAP45, SPACA9, CD1D, IPPK, COPZ2, ELK1, CD47, LXN, FAT1, NRDE2, DNALI1, MRPL30, PPIL6, ASL,
MMP2, PUS7, SPTLC2, GHDC, IZUMO1, C1GALT1, HGH1, PLOD1, IL18, SRSF2, AXIN2, HSD3B7, FAM131A, DCLRE1A, RPTOR, SRM, WDR26, PRXL2A, FLACC1, CORO7, PNPLA3, ZNF620, SH3BGR, HSD11B2, E2F3,
FBXO21, PNRC2, NBEAL1, CEACAM1, HRH4, ZNF114, FLRT2, NGLY1, SMURF1, PPP1R13L, MTREX, PNPLA4, ATP5PO, PRSS16, MYL6B, ESYT1, TAMM41, TOMM70, VWDE, CPED1, MTMR10, C5orf47, CLNS1A, WTAP, PPP2R1A,
CBFB, CD99L2, DNAJB4, ZNF433, TMEM18, C6orf52, RABGGTA, CCP110, ECHDC2, KHDRBS3, FOXD1, CFDP1, TNFRSF9, S100A4, LRRC4, ELN, SF3B4, DEPDC7, CD68, POLE4, KMT2D, TIGIT, ANKRD12, OLFML3, MROH8,
PHAX, ZSCAN22, DNAH7, GLI1, TIA1, SLC13A5, MNAT1, NCOA7, SYCE3, PRPSAP1, TTC22, SLC25A33, FAM193B, HYCC2, WFDC2, PSMF1, HSPBAP1, AFG1L, APOBEC3B, SGSM2, VDAC3, POLR2I, ZNF581, SMC1A, DCAF13,
LTBP2, CHCHD10, LRRC37A3, C17orf67, BPIFA1, TMC1, IFT74, VIRMA, LAS1L, PABIR3, ENO4, SLC36A1, BCKDHA, OFD1, STK25, GPSM1, CYP1B1, CHAD, GRK7, DUSP23, CXXC1, TRIM27, RPP40, OSBP, KCNC4,
AMD1, TIMM10B, ZNF335, TAF1, ARL6IP1, TBC1D16, PLEC, DEF8, AATF, MARK4, LSM8, TM9SF2, KIAA1549, EIF5B, IGLV7-43, ASB6, LSM14A, BSN, MRPL16, DAZAP2, UBE2F-SCLY, PLEKHG5, IGLV1-36, FAM53A, CLDN6,
RHOT2, SYNJ1, CELF6, POLR2B, ASS1, LPCAT4, MAP3K3, RAB3B, CXCL16, RIN1, THADA, H4C1, ACTL6B, FARSB, VPS72, TSR2, RAB8A, SNAPC1, AP1M1, ZNF583, PSMC3, TNNI3K, DDOST, ADGRA2, PPP6C,
RPGRIP1L, PSMG1, NUP37, OSBPL8, PDLIM4, CHID1, RPL11, BMERB1, TRMT2A, IRS2, PRKAB2, CPNE7, ITPR2, INPP4B, ZNF695, ABHD18, RNF13, SUZ12, CHCT1, HBQ1, CRISPLD1, CHIC2, LRRC58, ZNF211, UTP18,
RPL17-C18orf32, DCAF11, TAF9B, MRPL10, ZNF121, IMMP1L, MEGF11, PHF21A, ARHGEF7, HIKESHI, OCC1, SCARF1, EAPP, CATSPERD, REL, KCNIP3, DSCR8, RNF151, TDRD1, FBXL17, SLC14A1, SEMA3F, GPALPP1, CYP7B1, DRC3,
RPP25L, HAS2, AKNA, MARCHF6, SLC30A5, RSPO2, AP2S1, TMEM63A, SP4, SREK1IP1, CENPC, KLC4, DTWD2, N4BP3, DLGAP2, IGFBP2, TOE1, S1PR1, CR1L, LYPD6, LCK, FOXRED1, NOL8, XIAP, MRPL27,
FAAH, MAG, UBE4A, TRAF5, RHCE, CHD2, MAPK6, BCR, AUP1, BCAP29, SMCR8, RPL3, AZIN1, KLHL41, OOSP4A, C6orf89, PRCD, UBE2V1, ACTR3C, P3H3, RNASEH1, B3GLCT, ZNF701, SLC35G1, CCZ1,
XPOT, NAXD, PTPN22, RSPH4A, ZNF576, CATSPERH, MRPS25, MTG1, SKIL, TOR1B, MORC1, RABGGTB, LYAR, PPP1R15B, ZNF841, EFCAB7, LAMA5, SMG5, APOBEC3H, SLC35D4, EIF2AK3, CELSR1, MYD88, LRRC41, COXFA4,
NAT16, CCDC12, ZNF451, ZNF207, RAB11B, CHRM3, DAO, SLC35D3, HPD, SF3B2, EWSR1, DENND2A, MYBL2, TSPYL6, NR2F6, TXNL1, ZNF414, MROH1, IFT140, HMX3, STMP1, SOX6, RPL21, CSF3R, ACAP2,
ALDH1A2, MPG, SYT11, H2AZ2, PGGT1B, GRM7, RABAC1, PRR29, TMEM139, APAF1, MLYCD, CNOT7, DHX34, CCDC28A, RPL37, MC1R, PPP1CC, RETREG1, CCNB2, SH2D2A, WARS1, GLIS1, COL4A5, CCNI, PIGL,
ASIC1, TMEM108, PCCA, SEL1L, RNF182, NUP107, TIMM23, UBE2L3, AAMP, ANTXRL, OGFOD3, HOXC4, AMH, RMC1, TMSB15A, ADCK2, PLCB4, CPS1, CCDC8, LDHD, CXCL3, SEC22C, GALNS, APOOL, VPS33A,
KIRREL1, DERL3, HIRA, PPP6R3, DSCAML1, MIDEAS, CPEB3, GLUD2, ABHD4, TMPO, NATD1, SELENOW, TATDN3, ZCCHC17, CCDC163, POLR3G, LMOD1, LAMB2, ADO, ZNF384, CYBRD1, TRABD, NME6, ATXN7L2, PFN3,
URGCP, CYTH1, TCFL5, SH3TC2, OSCAR, INPP5A, MAMSTR, HSPA1L, ARHGAP28, ZKSCAN5, RRBP1, ISG15, RAD1, KAT5, PTPN1, ZRSR2, MAPK8IP2, MAGEC3, COL7A1, LDAH, USP40, STXBP3, ZFPM1, DLG2, PSME1,
ZNF780A, AKAP19, MZF1, ATRAID, DRC4, PPFIBP2, KANSL3, PLK1, ACTL6A, NDUFA7, MIR9-1HG, PMEPA1, HIPK1, DHRS7B, IFRD1, CENPV, FSIP1, SLC39A9, POU4F1, TRAPPC6B, STIL, CHD9, PHC3, ABHD17B, RC3H1,
ATG7, SRXN1, NPFFR2, LDLR, NF2, BRCC3, DPH6, GXYLT2, HIVEP1, EDARADD, RRM2, UPF3A, TBXA2R, KLHL28, PRPF8, ANAPC7, GAD2, TXLNA, LIMS2, HOXD1, KCTD10, MRPS18A, NPTX1, ZNF829, USP30,
CAMK2N2, HOXB7, PCDHGA9, IFT52, HARS1, TERF1, GTPBP1, NR2C1, SYT5, NFKBID, ABL2, WDR11, TXN, H2BC18, KATNAL1, IL33R, PGAP4, ZNF44, CYBA, TSNAX-DISC1, ADCY5, ZNF525, MYL12B, ELOF1, BIRC7,
UCN2, CLCN7, STARD4, ATP5MC3, QSOX2, RAB9B, CYP2S1, RALB, MEX3A, CES5A, TLCD3A, ZBTB35, GTF2A2, NUP98, LPIN2, CREB3L4, UFC1, CEP152, RSRC2, VAMP1, TRIM68, AKIRIN2, MSH5, SERPINA1, BUD23,
SPAG16, ITPK1, SOX13, TEKT4, SLC4A10, CADM1, GOLGA7, ZNF776, RANBP2, H2AC11, HOXB3, PPP1R11, DHX37, ELOVL2, CNBD2, EMC2, CNBP, CENPM, PHF13, MTMR9, RGR, GSK3B, ZNF442, ZFAND4, COX14,
RTF2, WDR46, TCIM, KLHL23, LRIG2, INTS5, EGFL8, SLC26A2, GFI1, SLC44A1, ASDURF, TOMM5, TASOR2, KRTAP12-4, PSMB4, MYO1B, DRAM1, SLC26A1, TOP6BL, CNOT9, NDUFB2, DRC9, SYBU, CA12, PBX3,
VIM, HBS1L, MYG1, SLU7, IGBP1, MRM2, ASPM, ATG14, RUSF1, ASCC3, YPEL3, CCZ1B, RALGPS1, KRTAP10-3, MITD1, LRP4, TAF12, UBE2A, LYSMD4, CDH11, RPS27A, FAM117A, PFN1, ATP5IF1, SECISBP2,
PLPP5, ARMH3, POLQ, RBM14, TNS1, LMLN, CCDC150, RPP14, CTTNBP2, AMN1, INPP5B, PIDD1, FBXO16, HMGN1, RAG2, THOC2, DCAKD, MAGEF1, ZNF85, TXNDC9, CHFR, S1PR5, MTSS1, ARFIP1, MYOF,
PLEKHA1, THAP8, SHROOM2, KCNJ2, MTMR2, CPSF1, FGF8, TBC1D22A, RGP1, DOCK4, PPP5C, RASD2, RBM12B, AZU1, RRAS, DIXDC1, INO80D, MON1B, WFS1, NOS3, DNAJC27, SOCS7, SCAMP5, ZNHIT6, RHOJ,
MCEE, LBHD1, XTBD1, WDR4, SUSD1, ARVCF, CYP39A1, INSIG1, SUCO, ZNF235, PLCD3, MMS19, RPAIN, CIMAP1D, ELK4, ZNF256, MCRIP1, CBX4, SLC25A39, FKBP15, LY6H, IMMT, SIGLEC6, ERAP1, MADCAM1,
LRR1, AJAP1, TSTD2, WWOX, ETV7, CCN1, CNOT4, ZNF234, CROT, ACTA2, CTSZ, ZNF777, NR2C2, NFIB, SET, BCL3, C1orf52, DAP3, FHDC1, GDNF, BRD3OS, SCN5A, TIMM10, DERL1, EFNA3,
MRPL20, MRPS7, PGAM5, FNTA, TOP3A, NUCB1, LAMTOR1, GPR180, ZC3H3, AP3S2, TP53BP1, DEPDC1B, ARPC1A, GART, PHTF2, DNAJC16, PAQR4, RLF, ATOSB, ERCC5, TARBP1, PHF6, SUMF2, MLLT1, CEP70,
KRTDAP, TMF1, COPS6, OCA2, GFM2, EEF1A2, RPL36, DGCR6L, FZD2, YTHDF3, VCPKMT, RAE1, ZNF471, BUD31, ZNF692, ZSWIM4, CRELD1, DBNL, C18orf32, FXN, SCML2, TNRC6B, CLPSL1, COX10, TMEM177,
EP400P1, ASB8, PI16, GPC1, VPS26C, PFDN6, ZNF641, IMP4, ERG28, SLC66A1, DENND3, APOL3, FCGR2A, UBFD1, IFRD2, OTOP2, OPTN, MIS18BP1, CIMIP6, ADD2, SERINC5, C11orf71, MPHOSPH10, PARP2, TRIM14,
PHETA1, BOD1L1, PPP1R9A, PMM1, ALG3, TNKS, PNKP, SKA2, PPP5D1P, MIIP, FAXDC2, SPIN4, RGMA, CERS6, PAGE5, EARS2, QSOX1, EIF4G1, SLC33A1, VAPA, LTN1, ORMDL3, PITPNA, TMEM273, MAP3K12,
ALG6, PCDHGA1, COX7A2L, ZNF83, SLC22A12, PRDX5, PNPO, OXA1L, ACTL8, CDS2, SPRY4, TMEM216, GDF5, NUMA1, UEVLD, MPLKIP, RPL7, B3GALT6, TIGD6, SRSF10, SPOP, PDIA5, TTC16, G6PD, ATP6V1E2,
USE1, TWNK, HES2, EXT1, TFR2, SRP9, RAB12, SAFB, ZNF707, ACTN3, SULT2A1, TTC28, NPW, FAM227A, CRYBG2, TXNL4B, GTF3C1, ZC3H12C, ATP6V0A1, CD53, PLOD2, CMC1, POLR2E, RBM48, GTF3C4,
CCNB1, NUDCD3, TRAM1, PEF1, HPCAL1, SEC62, AIG1, UBL7, ZNF724, GALNT3, ZNF717, BOLA3, ATF3, GPR68, NSL1, NTAQ1, SNAI2, TEAD4, ZNF26, POMK, TLE5, XXYLT1, LEF1, SLC6A15, MRPS33,
RASGRP3, PNMA8A, MAP3K7, RPGR, ZSCAN9, PKP4, RAB3A, BCCIP, DYNC2I2, MON2, TMEM213, ATAD2B, ZNF341, NARS1, PRR11, POLR1F, DGKZ, CAMTA2, CLIC4, CHRM2, LRRC14, IDH3B, TTC13, MSANTD4, ITGA11,
ADSS2, GGNBP2, NCAPD3, SHISA4, DNASE1, TIPRL, HSPA13, YIPF5, FBXO8, CGGBP1, CHCHD4, CEP83, H2AX, MCCC1, SMURF2, GRAMD2B, KIAA1191, RTN3, SMIM8, MISP3, SCML1, SUPT16H, FARP2, KLF14, ANXA1,
SNRPD2, A1BG, FXYD4, RPRD1A, PELP1, KCNAB1, STX4, FH, MTCL1, CR1, KLHDC10, GLRA3, YEATS2, HSPA6, MTERF2, CHKB, RASGEF1C, TBCEL, LEPROT, MRPL4, TTC21A, MAGEC2, DGUOK, UHRF2, YOD1,
PDE2A, ZNF606, USP48, DPM2, CCDC32, GABRB3, COQ3, CDC42, TRIOBP, ADGRG6, UBE2I, NDUFA5, SPC25, COG3, VSX2, COPA, ZC3H12A, RB1, RB1CC1, TMEM127, NTRK2, RANBP10, BANF1, FYRD1, MYO15A,
E4F1, PLA2G4C, SAMTOR, DPP8, TSPAN7, POLA2, HAAO, IDH1, DSN1, CFAP61, RRAGD, CHD3, DSTN, PSMA2, HTR5A, AVPR1A, AKT3, ZBTB47, ZNF747, MTSS2, CAPN3, KAT6A, EDEM1, ZNF655, TAS1R3,
PRPF40A, RLIM, EIF2AK2, MAT1A, C9orf72, PDGFRA, MCC, SOCS4, CCDC6, PCYOX1, ACTR8, DUSP22, UBC, PMAIP1, ESPL1, EIF3J, SUN3, FAM182B, NINJ1, SYT6, KLHDC2, FSD1L, ABCF1, PKP2, APP,
DNAJB11, MED17, PRKCSH, TNIP3, CIAPIN1, NDUFV3, MED7, VPS29, DCAF1, LLGL1, XKR6, UBN2, CENPBD1P, RIN3, ATP2B4, PWP1, UBOX5, CXCL1, NCBP2L, EDNRA, PCSK6, ERBB2, CA8, TARS1, TLCD4-RWDD3,
TRAPPC8, SYCP2L, PLAA, MDH2, RRAGA, TAF9, GLTPD2, ANO8, TPPP3, NANS, MINDY1, CYB5R2, ADCY2, MYDGF, SOSTDC1, NCS1, LIPT2, IGSF9, S100A16, CIT, OAZ3, STT3B, RGS20, CRNKL1, WDR53,
SEMA3A, KCTD14, ZNF66, DAD1, IST1, RFPL2, SWAP70, COA6, CFAP210, POT1, CREBL2, PRPF39, RAB43, NELFA, ZNF362, TUSC3, ZNF41, NAGLU, MORN2, ARPP19, SNED1, IER5L, N4BP1, MAOA, E2F6,
FRMD4A, ATAD2, CCDC39, GTSF1, PSME3IP1, UBE2M, PFKM, ZNF316, CISD2, CEP41, TAFA2, ZNF284, HMGA1, EMC10, SNAPC5, SPDEF, RUFY1, OSBPL1A, TRAPPC9, PVALEF, HSPB1, MAGI3, GPR37, SPATA1, YME1L1,
VXN, ZNF43, AK6, ATF1, DHFR2, TIGD5, BTK, SPX, CPLX1, ADAT2, SDHAF1, ESYT2, XKR9, YPEL1, KANSL2, TMEM222, SHC2, IL18RAP, OSBPL10, SUGP1, GNL3, PCOLCE, ZC3H15, METAP2, GFOD2,
HSP90B1, RANBP17, ACADM, LRRC8C, OS9, PDE6D, INO80E, CDC37L1, PLAGL1, GGACT, PTAFR, NAT9, MTHFD2, MFN1, DCLK3, NECTIN2, IFIT3, BIN1, FAM222B, AVP, HPRT1, CETN1, CLPS, TRIM21, HOXA9,
LOXHD1, TEC, IMPA2, PRDM1, RNF166, TRIM56, RPAP1, NBEAL2, AHCY, KRTAP4-6, STAP2, RHOF, GULP1, TNRC6C, IGFBP6, FHL2, CA10, PDE1B, ZNF407, TBC1D23, BORCS8, PSIP1, TSPAN15, ZNF830, MIA3,
SAP18, LRP2BP, FLVCR2, SLC41A1, CSTF2, TRIM61, SERBP1, ARHGAP5, SCGB2B2, MXI1, UBE2J2, DLL3, AK2, CHPT1, DENND4A, STK35, NXF1, KCNK13, CENPQ, SRBD1, TBC1D24, DNPEP, MYL12A, SLC7A6, PPP4R2,
FKBP7, GLMP, FBXO42, DMRT3, ENO2, SKIC8, LRCOL1, BAG6, CHST1, RPAP3, KIAA0930, CAMTA1, DEPP1, PEX6, SGO2, POLM, B4GALT3, CCDC127, RASL12, PPHLN1, DNAH6, ZBTB20, ANKRD31, KIAA2012, TRIM25,
SIK2, ELAVL2, CCPG1, MAP7D2, WDR5, YARS2, ZNF783, CLK3, SNAP23, ZFR, EFCAB11, TRAPPC12, SYDE2, ETFDH, KLHL8, NUCKS1, TRMT6, FNDC3B, NOP56, MBD5, SRSF3, HHATL, RBM15, CAND2, MAP2K1,
UBAP2, CCDC62, SCAND3, FCHSD2, RABEPK, ZNF233, AASDH, SATL1, FAM174C, GABARAP, QPRT, LARP4, UIMC1, SYNPO, ASB3, NGDN, NDRG1, WASF1, IFI6, KDM2A, RET, SRRM1, FMC1, DENND6A, SYNE2,
VTI1A, C2CD3, MLPH, TCF19, IL9, GLMN, SEC16A, TTK, ISG20L2, MEX3D, IGF1, RWDD4, EIF3K, KAT14, RPS15, HACL2, CDC37, TEAD3, ARPC5, GJC1, CCDC15, CEMP1, BRAF, CFAP206, ERI1,
TAPBPL, HERPUD1, PTGER4, PRSS51, MT-ND1, RPS25, SIKE1, TMEM11, SSC5D, ANKRD45, TOPORS, LTV1, MRPL42, TP53BP2, LINS1, WNT5B, TP53INP2, EIF3H, LGR4, ST8SIA5, TMC4, CLCC1, PSEN1, SQSTM1, CARS1,
FAM178B, EXOC6, APPBP2, CRX, COX16, BUB3, WDR3, UBALD2, ZNF260, DNAJC14, POU3F1, RNF7, FASTKD3, THEM4, FBLN2, ECSIT, UPP1, ADIPOR2, DNAI7, RNF122, ZNF598, SPATS2L, FZD9, C18orf21, ZNF7,
ADAMTS6, AP5S1, TLR4, LRRC49, METTL18, TIMM22, PHYH, C4orf36, CCDC117, CTSK, CHMP4A, ABHD13, VPS9D1, ADSL, MXD3, TUBA4A, EMB, LIPE, GRIK1, DDX60L, FAM227B, CYB5D1, GALNTL5, MIA2, LRRC59,
ITGA4, TANGO2, TNFRSF8, HLA-A, ARMC9, KANTR, SNRNP40, XKR8, NUFIP2, RIBC1, QSER1, CAPN2, TWF2, GRTP1, GAREM1, TTC33, C2CD2, MPRIP, UBXN11, RPS7, ZNF132, THRB, HLA-DPA1, MICB, RBM19,
CNRIP1, GALNT2, HMGB3, B3GNT9, DUT, FBXW2, MTARC2, FGF23, PTBP1, REPS1, EIF4A3, SYNGR3, SORCS1, TRIM69, ZNF345, PTGR2, ZNF20, IPMK, CDH26, ASTE1, GATAD2A, RBM20, RMI2, DNLZ, TTC7A,
PCNX4, TMLHE, SUN1, CEP350, LMO4, TMEM9, SEC61A1, KCNG1, ZSWIM9, SLC2A11, EFNA1, ZNF672, PKM, GIN1, SLC2A13, AIMP2, PTPN12, TCF7L1, ALKAL2, RGL1, MYADM, ALYREF, RPS13, JOSD2, NR1D1,
SNRPA, RHOG, TET2, ZNF596, DVL2, SCRT1, WDR70, SSMEM1, SORBS1, GPSM3, MMS22L, INSL4, ZSWIM8, SPRING, PRDM15, JAKMIP1, NUDT2, EXD3, PUM3, SLC16A13, KBTBD12, ANAPC11, SIM1, PAQR6, SLTM,
TUBB4B, MAP1B, PPP2R5B, TEKT3, TFPT, RAB7B, NMT1, NTN4, CD2AP, EAF2, CTNNA3, ISCA1, PRKAR2B, RAVER1, FEM1B, ACADSB, EAF1, DBP, CRYL1, EREG, FKSG49, LRP6, RHOBTB1, ERLIN2, WSB2,
RBMS3, RPL6, ZNF805, ARL8B, TGIF2, TSSC4, NUP133, ZFAND5, TBC1D19, POM121L2, NDUFS1, EXOSC7, SPACA6, KLRG1, CD63, ATP6V1C1, NCEH1, ATP9B, DTX4, PLAT, FADS1, ELP1, PLK3, GALK2, LMBR1L,
ADGRB3, TMSB15B, MB21D2, AHSA1, ZNF236, HDLBP, ZNF875, NDUFS2, HSPA8, ZNF865, CYB561A3, QRFP, NAA25, EIF1B, SLC39A6, TSFM, PRKACA, GPER1, ARL2BP, HOXA10, PCDHB2, UBE2E3, IGLV3-10, VMP1, SF3A1,
TRAPPC10, PDIA4, UBR1, PKN2, DKK1, CENPN, WDR17, BAZ2A, ABHD8, MFSD2B, CASP10, XPC, PTPRA, PASK, SULF2, CPAMD8, RPL37A, POP4, ACTBL2, GON4L, KIF27, ZNF530, FBXL9P, SRSF6, IDH2,
SKIDA1, TYW5, TWIST1, LNX2, NABP2, ZNF653, DHX40, CD96, ZNF142, MAD2L1BP, FAM228A, SAMSN1, GSAP, SENP3-EIF4A1, CIZ1, BRS3, PGBD5, MFSD6, NKPD1, TNFSF8, THOC6, ENKUR, TEX9, ETNK2, ZNF732,
RIPOR3, KRTCAP2, ZNF639, IER5, ARL6, FAM186A, CRCP, AIM2, SLC39A14, MCFD2, GPRC5B, ZNF488, MTRFR, SLC9C1, TYW3, SDC2, SLAIN1, ADGRV1, EML2, FAM13C, SLC17A3, BBS7, MEOX1, SORD, DYNC1H1,
SNX8, SMAP1, IARS1, FOXJ3, CUX1, SACM1L, MEI1, ZNF75D, KHDC4, ZNF507, PNKD, SOD1, TULP3, CMTM3, USP20, RASD1, PCGF2, WARS2, TMED9, OCIAD1, NOC2L, DNAJC28, USP25, SEC14L3, TMEM203,
REV1, GTF2F1, NRXN2, TM9SF1, MTMR11, NTAN1, MAPK14, L3HYPDH, IL1R1, ZNF580, HAMP, TMX4, PLEKHM3, TAF15, RAB14, ZNF326, ADARB1, DUSP12, ZNF614, BAAT, GDF9, SPATA33, PSME4, ZFAND3, SLC25A35,
CLTA, SLC7A8, GADD45G, SPATA6, NDUFS8, COL12A1, DEFB132, NMUR1, WDR93, SLC25A42, H1-2, KLC2, KIF20B, SLC26A5, POGK, MAGOH, H2AC4, LEMD3, CACTIN, LMNA, BRINP2, CENATAC, DUSP14, TMEM167B, XRCC1,
CD109, DDX5, FMNL2, SUPT4H1, MBOAT2, EID2, WDR33, SLC71A1, GATA1, AKAP1, FAM219A, CDK5RAP3, TMEM43, ZNF283, ZNF594, GABBR1, GET4, FST, USP31, PDZRN3, CARNMT1, WDR5B, ZNF280D, SMIM12, TGIF1,
C3AR1, ZNF567, CADM2, LYL1, MTMR14, DZANK1, FBXO38, SNTB1, RPS24, SHMT1, RNF144B, STAMBP, ZNF48, DNAJC5, CPAP, NUP58, NTPCR, RAD50, WDR55, DENND5A, RTBDN, ATF7IP2, TRIM59, ODAD3, SZRD1,
SERTAD3, MAK16, CASTOR3P, PXMP2, CNIH1, MEX3C, FKBP11, RAB3IL1, HECTD3, ERVK3-1, FOXI3, ANKRD28, IFIH1, ADRM1, ARMCX1, VARS2, ZNF714, SLC35E2B, FAR2, OR4K13, CAMK1, FDXR, RALBP1, SSR1, ZNF526,
PIERCE1, RUFY3, SAT2, CTNNBL1, EMILIN1, C19orf12, MDS2, GRWD1, HIP1R, PRELID3A, OLAH, CNOT2, OC90, CNTN5, KDM5A, MDM2, AHR, NEDD8, SLC50A1, MCM6, C1orf232, TENT2, PACS2, PET100, SLC25A26,
POLR3B, FAM120B, CUL9, TRNAU1AP, MRGPRX3, PALB2, HGD, CC2D1A, DDX11, ISM1, PPP1R10, RIOX2, ZNF813, CCDC47, RPRD1B, GPR35, SARS1, TUBGCP3, MCOLN1, CEP57L1, PNOC, H2AJ, CHRNB4, IRF3, COPS7B,
PDCD6IP, SPOPL, ZNF274, CTDNEP1, MCM5, ATG13, ZNF17, DAB2IP, MRFAP1L1, PRDX6, LYPD1, NUDT1, PHLDA1, NR4A1, RABL6, C11orf65, CHST3, HEY2, TOMM6, KIAA1217, GRSF1, ANKMY2, CXADR, HARS2, SLC4A7,
MAP3K4, FASTK, RBM15B, LDHB, SF3B5, ZNF16, PCLAF, PFDN5, SEC13, XPO7, TMEM131, LENG1, GCLM, MRPL17, ZNF219, ZNF70, C19orf25, WASL, H2AC21, ZP2, LRATD2, RDH12, CLDN5, VAT1, NRG2,
KLHDC1, FUZ, DCP1A, ZNF410, CDIP1, RPS19BP1, ESR1, WDR18, CCDC171, SYTL1, TYK2, BLOC1S4, FNBP1, VEZF1, PDCD2L, PJVK, DIP2C, BTD, CCDC86, SF3B1, VSNL1, MAP4, SGCA, ERV3-1, VPS50,
RRP12, HSPA5, SPRYD4, TRIM8, GOLIM4, ANO9, UBE2E2, GLB1L, TCF21, UBE2J1, H2BC26, NAA40, LTA4H, DNM1L, ATG9B, MICU3, RDH14, ITGB8, ADGRL1, LYPLA1, PSMA4, COQ5, PLPP3, NPBWR2, SPPL2B,
STEAP1B, ATP5PB, CYRIB, TTLL12, PHF2, GDAP2, GPX1, ENSA, PRH1, PBX4, BBS10, THBD, ZSCAN12, GPX8, AREG, ATF5, SYPL1, GNL1, ITM2C, NBN, POLR1E, TTYH2, UGCG, ERLIN1, ZNF627,
SDF4, PDXP, TAF6, HDAC1, ZUP1, MAP3K10, ISL2, AGRN, RPA3, ZNF438, NNMT, TAF8, PRDX4, ACADS, LRRC7, INSIG2, PLA2G5, IRF7, DROSHA, CNTRL, MTX2, SH3BP2, EEF1E1-BLOC1S5, USP8, PPP2CB,
NDUFS3, MRPL40, CAMSAP1, CUL3, BSDC1, ARHGEF1, MORF4L2, AGPAT4, UCP3, WDFY2, RAC1, TOX4, PEX1, IL18BP, RNASEK, ROR1, ZCCHC8, DHRS11, UTP23, CCDC134, ZNF646, ZNF222, ARSG, INTS1, ICE2,
TBC1D30, MAPK1, ZBTB16, UBR5, DNAJC7, KBTBD7, NCKIPSD, ARL3, LRRC8A, ZGRF1, TEX101, MED27, ADH5, JKAMP, CENPL, ASMTL, COMMD6, PAPSS1, PRCC, TMEM259, SLC6A16, DIP2B, CBX5, TMEM175, FTO,
COPS7A, ID3, GCA, NRIP1, ZFYVE21, PRXL2B, SEMA4A, ZFP90, FAM222A, ZFP41, MGAT3, SIAE, NT5DC2, CSNK1G3, CWC22, SIVA1, ZNF280B, TUBA8, DDX55, PCNX2, ZMYM1, PCDH10, NDUFAF8, DYNC1I2, PCDHA10,
TMEM247, KCTD16, REG4, ARID4B, CCDC28A-AS1, PKD1L2, ANKZF1, MARCHF5, LRRC34, DPM1, ISOC1, HADHB, BRPF1, LETMD1, ETS2, MPZL3, CBX8, CSNK2A2IP, GLRX5, MRPL11, LGALS9, RNF103, DNM1, LGALS8, USP44,
TAOK3, GDPGP1, PLPBP, CORIN, TFAP4, YBX1, RXRG, RCAN1, PTCH1, ZNF816, CETN3, ENO3, TMEM268, PCDHGA5, DQX1, EDN2, IL23A, WDFY4, MRPL1, FAM170B, RNF31, NDUFC1, CYP26C1, CCS, STRN3,
ZBED11, AMBRA1, USP13, ZNF527, NDUFV2, CDADC1, ARMC2, CFAP65, FGFR4, SLC5A10, PALM2AKAP2, RNF130, C1orf50, CORO6, CFAP70, PAFAH2, ELP2, MGAT4A, DIMT1, SUMO1, VGLL4, ZNF10, NAMPT, FKBP14, HNRNPD,
MRTFA, MPHOSPH6, COPS5, CENPI, HNRNPR, FKBPL, RBMS1, PTGS2, PEX5, KBTBD3, P4HTM, LIN52, COX5B, TFAP2C, FAM187A, PURB, LURAP1, LIMK1, MTMR12, DSCC1, NAE1, CHD7, SNX4, MEF2C, RAB33A,
ADI1, CBARP, RTL8B, TXNDC16, MYLK2, DAPK3, MTHFD1, AFG2B, HDAC7, SHOX2, ARHGEF37, MRPL43, MINDY3, LLGL2, RAB23, NT5C1A, SMIM30, MTRF1, MTLN, PARG, SLC9A1, PHF3, RTEL1, GLRX2, DMAP1,
NOP58, KCNT2, GPR158, LCA5L, GCC2, MSRB2, IRF6, CTU2, FANCL, QTGAL, NAPB, ACSL6, KIF1A, ALAS1, EXTL3, MEAK7, EPB41L2, EIF3B, ABCB6, ZNF485, TCF24, IP6K2, SPAG1, ACOT7, EPRS1,
REEP4, ATP5F1C, CHRDL1, TNFSF14, TTF1, FAM161B, ZNF217, MBD2, ZNF793, RNF146, CTBS, SSBP2, CCAR1, TRIO, EML6, EEA1, C9, MAP4K4, SLC45A1, GTF2F2, PSMG4, NOP16, TGOLN2, CDKN2C, MRPL53,
PKN1, PHKA2, ARF5, TGFBR2, SELENOO, UBR4, TRIP10, CEP20, APOO, DNAJC25-GNG10, DNAAF10, CCL2, KLHL40, CEP19, ICE1, TMED8, GLS, STAT2, UBA3, NECTIN1, RXYLT1, SNRNP35, CCDC159, WDR31, B3GNT4,
SCN9A, PLCB2, CDK7, CCDC43, AKR7L, NDUFS7, ARSJ, CC2D2B, SLC35A4, CAP2, KATNA1, ZNF799, OXCT1, ZNF24, PRR4, RHEBL1, PLA2G6, PMF1, MARS2, PFKP, ATP5F1B, BIN3, GPR160, IL17RB, GPR155,
TMEM14A, NRROS, GAREM2, MARF1, ZNF425, DGAT1, NDUFB6, OAZ1, ERH, KAT2B, MRGPRF, HSPE1-MOB4, HSPA1A, PLA2G15, CAMK2D, SLC11A1, NT5C3B, VDR, BFSP1, PON3, MYH7B, PLEKHB1, SAMD15, GABPA, TTC21B,
TF, GTPBP10, INMT-MINDY4, SMAD5, PSME3, PRR7, NOL11, CFAP418, SCAND1, PANK2, PNCK, CCND1, ZSCAN5A, UNC50, MATK, FBLIM1, ZNF674, ASTL, NGEF, ZKSCAN4, RUNX1T1, ALG10B, PPP2R3A, HEXD, PROM2,
MX1, PTPN21, LRRC40, TMEM123, CNIH4, IDH3G, OCEL1, RPS4X, DBN1, PPP2R1B, OSGEPL1, WDPCP, KIF15, SLC5A3, ABCA3, KCNK1, LITAF, FNTB, KLRC4-KLRK1, TBCC, INCENP, BRAP, TREX1, ATXN1L, SFXN3,
MSI1, SDHC, IRX5, CBFA2T2, DPF3, ATG10, MAP6D1, PLAAT3, RRP36, TDRD6, LSM4, RBSN, BRI3BP, HECA, UBALD1, ACSF3, RBBP8, TXNDC17, PYROXD1, SURF6, RNGTT, BPNT1, CIB4, TXNIP, RNMT

Transcription factor: SETDB1 (SET domain bifurcated histone lysine methyltransferase 1)
